Organism: Mus musculus
Source: Gene Ontology annotations
Aspect: biological process
Evidence codes: IBA biological aspect of ancestor; IEA electronic annotation; IMP mutant phenotype; ISO sequence orthology; ISS sequence or structural similarity

Genes annotated directly (6):
- Hydin: acts upstream of or within, IMP PMID:18250199 | involved in, IBA
- Spef1 (sperm flagellar 1): involved in, IMP PMID:30535028
- Spag17 (sperm associated antigen 17): acts upstream of or within, IMP (occurs in epithelium) PMID:23418344 | involved in, IBA
- Dnajb13 (DnaJ heat shock protein family (Hsp40) member B13): involved in, ISS; IEA; ISO
- Rsph9 (radial spoke head 9 homolog (Chlamydomonas)): involved in, IMP PMID:30383886
- Cfap91 (cilia and flagella associated protein 91): involved in, ISS; IEA; ISO

GO term: axonemal central apparatus assembly
The aggregation, arrangement and bonding together of a set of components to form an axonemal central apparatus.
Identifier: GO:1904158
Synonyms: axonemal central apparatus formation
Parent terms: is a cellular component assembly; part of axoneme assembly
